Organism: Homo sapiens
Source: miEAA, GO Annotations indirect mature

microRNAs (1):
hsa-miR-335-5p

microRNA set: mitotic G1/S transition checkpoint signaling (GO:0044819)
